sodium ion transport (GO:0006814)
Caenorhabditis elegans, WormEnrichr library GO Biological Process AutoRIF Predicted zscore

Set type: genes predicted for the term from their co-expression with genes already linked to it

Genes (200):
H10E21.5, cal-4, rgs-6, pde-1, tom-1, trk-1, clip-1, aat-5, sem-4, T13H5.1, snt-4, ZC581.9, cdka-1, rbf-1, mct-4, kvs-5, mrp-1, gbb-1, aex-3, unc-13, bug-1, cpna-5, apt-9, unc-25, M117.1,
slo-2, acy-3, unc-104, cka-2, arcp-1, ceh-18, dyn-1, rab-3, tbc-7, F54G2.1, lin-2, pdfr-1, snt-1, C26D10.6, gar-3, seb-3, pghm-1, jph-1, T23F2.2, npr-2, cha-1, fut-8, C06E7.2, unc-80, F54E4.3,
nca-2, egl-8, spv-1, ckr-2, tmem-132, exp-2, slo-1, ccb-1, clh-2, kcnl-3, unc-49, pde-4, hif-1, tpan-1, glc-3, H01G02.3, unc-10, mec-7, ncx-4, lim-9, qui-1, unc-73, gpcp-1, nhr-1, kcc-2,
unc-58, gbb-2, unc-82, mec-9, F10E7.9, camt-1, kin-1, tyra-3, unc-103, kin-2, saeg-1, K09E4.4, unc-47, dop-3, unc-43, F28E10.1, pitp-1, nep-21, shl-1, jnk-1, lev-10, T28D6.4, kin-29, npr-28, F21D12.3,
unc-41, pll-1, Y73F8A.5, K02F2.5, rhgf-1, glr-5, dgk-5, soc-2, ilcr-1, unc-14, exc-7, unc-1, unc-36, dop-2, plc-1, lin-18, mec-1, sipa-1, marc-5, dmsr-1, cmk-1, klp-4, W05H12.1, ifp-1, cest-19,
tmc-1, Y9C2UA.1, sol-1, klu-1, lge-1, gar-2, unc-7, ZK265.7, lgc-39, shk-1, egl-19, mpz-1, dyc-1, nlp-99, nssp-70, lron-5, sng-1, gsa-1, cca-1, F20D6.8, unc-18, nep-11, unc-9, Y34B4A.4, nrx-1,
cab-1, scd-2, twk-43, kcnl-1, cutl-15, unc-17, gar-1, avr-14, unc-77, egl-2, F32B5.7, nep-26, ida-1, ptl-1, cah-2, acy-1, gpr-158, rig-3, DH11.5, mfsd-6, che-12, tax-6, T28D6.5, syd-1, abts-3,
madd-4, K05F1.6, tbc-16, unc-2, mec-18, glr-1, frm-8, snf-11, rpy-1, T12A7.2, dlk-1, sad-1, H11E01.3, tpa-1, tag-180, nlp-14, unc-79, lec-3, mca-2, bam-2, inx-1, sbt-1, frm-3, twk-17, dop-5
